Phenotype: chemical compound excretion: decreased (ammonia)
Species: Candida albicans SC5314
Database: Candida Genome Database phenotype annotations
Parent terms: is a chemical compound excretion: decreased

Genes whose perturbation gives this phenotype (3):
- STP2 (Stp2p): null, homozygous diploid, classical genetics PMID:27872238; null, homozygous diploid, classical genetics, GM-BCP medium PMID:24626429
- AHR1 (Zn(II)2Cys6 transcription factor AHR1): null, homozygous diploid, classical genetics PMID:27872238
- DAL81 (Dal81p): null, homozygous diploid, classical genetics, YNB + 1% CAA, pH 4.0, fails to alkalinize surroundings in response to alkalinization-inducing conditions PMID:40846842
